Disease: immunodeficiency 89
Species: Rattus norvegicus
Database: Rat Genome Database disease ontology annotations
Description: A primary immunodeficiency disease that is characterized by adult onset of recurrent infections, allergies, microcytic anemia, and Crohn disease and that has material basis in homozygous mutation in the CARD10 gene on chromosome 22q13.
Identifier: DOID:0061059
Synonyms: IMD89; immunodeficiency 89 and autoimmunity
Parent terms: is a autosomal recessive disease; is a autoimmune disease; is a primary immunodeficiency disease
Evidence codes: ISO sequence orthology

Genes annotated directly (1):
- Card10 (caspase recruitment domain family, member 10): ISO from OMIM; ISO from ClinVar PMID:25741868
